Organism: Homo sapiens
Source: Probes & Drugs

Targets (35):
- BCHE (butyrylcholinesterase): inhibitor
- CACNA1C (calcium voltage-gated channel subunit alpha1 C): cellular pActivity 5.75
- CHRM1 (cholinergic receptor muscarinic 1): binding agent
- CHRM2 (cholinergic receptor muscarinic 2): binding agent
- CHRM3 (cholinergic receptor muscarinic 3): binding agent
- CHRM4 (cholinergic receptor muscarinic 4): binding agent
- CHRM5 (cholinergic receptor muscarinic 5): binding agent
- CHRNA1 (cholinergic receptor nicotinic alpha 1 subunit): biochemical pActivity 5.13
- CHRNA7 (cholinergic receptor nicotinic alpha 7 subunit): antagonist
- DRD2 (dopamine receptor D2): agonist, partial agonist
- GRIN1 (glutamate ionotropic receptor NMDA type subunit 1): negative allosteric modulator; biochemical pActivity 6.38; drug target
- GRIN2A (glutamate ionotropic receptor NMDA type subunit 2A): negative allosteric modulator; biochemical pActivity 6.38; drug target
- GRIN2B (glutamate ionotropic receptor NMDA type subunit 2B): negative allosteric modulator; biochemical pActivity 6.38; drug target
- GRIN2C (glutamate ionotropic receptor NMDA type subunit 2C): negative allosteric modulator; biochemical pActivity 6.38; drug target
- GRIN2D (glutamate ionotropic receptor NMDA type subunit 2D): negative allosteric modulator; biochemical pActivity 6.38; drug target
- GRIN3A (glutamate ionotropic receptor NMDA type subunit 3A): negative allosteric modulator; biochemical pActivity 6.38; drug target
- GRIN3B (glutamate ionotropic receptor NMDA type subunit 3B): negative allosteric modulator; biochemical pActivity 6.38; drug target
- HTR1A (5-hydroxytryptamine receptor 1A): antagonist
- HTR1B (5-hydroxytryptamine receptor 1B): antagonist
- HTR1D (5-hydroxytryptamine receptor 1D): antagonist
- HTR1E (5-hydroxytryptamine receptor 1E): antagonist
- HTR1F (5-hydroxytryptamine receptor 1F): antagonist
- HTR2A (5-hydroxytryptamine receptor 2A): antagonist
- HTR2B (5-hydroxytryptamine receptor 2B): antagonist
- HTR2C (5-hydroxytryptamine receptor 2C): antagonist
- HTR3A (5-hydroxytryptamine receptor 3A): potentiator
- LMNA (lamin A/C): biochemical pActivity 4.45
- NOS1 (nitric oxide synthase 1): inhibitor
- OPRD1 (opioid receptor delta 1): binding agent
- OPRK1 (opioid receptor kappa 1): agonist
- OPRM1 (opioid receptor mu 1): binding agent; biochemical pActivity 5.12
- SIGMAR1 (sigma receptor chaperone 1): biochemical pActivity 6.1
- SLC6A2 (solute carrier family 6 member 2): inhibitor
- SLC6A4 (solute carrier family 6 member 4): biochemical pActivity 4.65
- TACR1 (tachykinin receptor 1): antagonist

Compound: KETAMINE
